BL6598 (FBXW7)
Homo sapiens, Harmonizome dataset NURSA Protein Complexes

Set type: protein complex
Association: protein-protein complex associations by identification of protein in complex recovered using IP-MS
Measurement: protein complex by immuno-precipitation followed by mass spectrometry

Genes (294):
ACACA, ACAP3, ACTC1, ACTG1, ACTG2, ACTL6A, AFG2B, AHNAK, AHSA1, ANLN, ANXA7, AP2B1, API5, ARFGAP2, ARFGEF2, ARHGEF2, ASH2L, BABAM1, C4B, CACYBP, CAD, CAND1, CBFA2T2, CCAR2, CCT2,
CCT3, CCT4, CCT5, CCT6A, CCT7, CCT8, CDK3, CGGBP1, CHD4, CHD8, CKAP5, CLASP1, CLASP2, CNOT1, CNOT11, CNOT9, COPS4, CRY2, CSE1L, CSTA, CTNND1, DCD, DCTN1, DDX17, DDX19A,
DDX21, DDX39A, DDX3X, DDX3Y, DDX46, DDX5, DDX6, DIAPH1, DIDO1, DLG1, DNM1L, DNM2, DSP, DYNC1H1, ECT2, EEF1A1, EEF1A2, EEF1D, EEF1G, EHBP1L1, EIF2AK3, EIF3B, EIF3F, EIF3M, EIF4A1,
EIF4A2, EIF4A3, EIF4E2, EIF4G1, EIF5B, ELOC, EPPK1, EPRS1, EXOC4, FAF1, FASN, FBXW7, FEN1, FHL3, FHOD1, FKBP15, FLYWCH2, FOXK1, FXR1, GAPDH, GAPVD1, GATAD2B, GBF1, GCN1, GFOD1,
GIGYF2, GTF2I, GTF3C5, GTSE1, HCFC1, HCFC2, HDAC1, HDLBP, HELLS, HLTF, HMOX1, HNRNPK, HNRNPLL, HNRNPU, HSP90AA1, HSP90AB1, HSP90B1, HSPA1B, HSPA1L, HSPA2, HSPA5, HSPA6, HSPA8, HSPB1, HSPD1,
HUWE1, IPO5, IQGAP1, KDM4C, KIF11, KIF23, KIFC1, KMT2A, KPNA1, KPNA2, KPNB1, LIN7B, LMNA, LMNB2, MAD1L1, MAGED2, MAP2K1, MATR3, MBD3, MED12, MEN1, MFF, MLH1, MOB1A, MSH6,
MTA2, MYH11, MYH9, MYO1E, NACA, NACC1, NCAPD2, NCAPD3, NCAPG, NCAPH2, NDRG1, NELFB, NIBAN2, NIPBL, NONO, NPM1, NUBP2, NUDC, NUMA1, NUP153, NUP205, NUP214, NUP93, NUP98, ORC6,
OSBPL3, OXSR1, PALS2, PARP1, PATL1, PCBP1, PCBP2, PCBP3, PCMTD1, PDCD6IP, PDIA6, PDXDC1, PER1, PHGDH, PLEC, PLSCR3, POLDIP3, POU2F3, PRDX2, PRDX6, PRKDC, PSMA5, PSMG1, PTBP1, PTPN21,
RACGAP1, RAD50, RAD51AP1, RALGAPA1, RALGAPA2, RALGAPB, RANGAP1, RBBP4, RBBP5, RBM12, RFC1, RFC2, RFC4, RFX5, RIF1, RMDN2, RNF20, RNF40, RNH1, RPA1, RPA2, RPL17, RPL7, RPLP0, RPRD2,
RPS27A, RPS4Y1, RPS6KA4, RPS8, RRM2, RRN3, RUVBL1, RUVBL2, SEC23B, SEPTIN10, SEPTIN2, SEPTIN8, SEPTIN9, SFPQ, SKP1, SMARCA4, SMARCC2, SMARCE1, SMC1A, SMC3, SMC4, SNRNP200, SNX32, SP1, SPR,
STK3, STK4, SUMO2, TARDBP, TBC1D9B, TBL1XR1, TLK2, TLN1, TNPO3, TPD52, TPD52L2, TRIM28, TRIP13, TSPOAP1, TUBA1B, TUBA1C, TUBA3E, TUBB, TUBB2A, TUBB4B, TUBB6, U2AF1, U2AF2, UBA52, UBAP2L,
UBE2K, UBE2S, UBR5, UNC45A, VCP, VIM, WAC, WAPL, WDR5, WEE1, WIZ, WNK1, WRNIP1, XPO1, XRCC6, YKT6, YRDC, YWHAE, YWHAG
